Disease: Adult-Onset Idiopathic Focal Dystonias
Species: Homo sapiens
Database: DisGeNET, curated associations
UMLS: C0752198
Class: Disease or Syndrome

Associated genes (7):
- TOR1A (torsin family 1 member A): score 0.30; CTD; 1 papers
- GLRA1 (glycine receptor alpha 1): score 0.30; CTD; 1 papers
- GNAL (G protein subunit alpha L): score 0.30; CTD; 1 papers
- ALDH5A1 (aldehyde dehydrogenase 5 family member A1): score 0.30; CTD; 1 papers
- PRKRA (protein activator of interferon induced protein kinase EIF2AK2): score 0.30; CTD; 1 papers
- KMT2B (lysine methyltransferase 2B): score 0.30; CTD; 0 papers
- THAP1 (THAP domain containing 1): score 0.30; CTD; 1 papers
